microRNA set: Chondroitin sulfate/dermatan sulfate metabolism
Species: Homo sapiens
Database: miEAA, miRPathDB Reactome mature

microRNAs (1):
hsa-miR-190a-5p
